Set: BEXAROTENE
Species: Homo sapiens
Database: Harmonizome dataset DGIdb Drug Targets 2026
Link: https://dgidb.org/results?searchType=drug&searchTerms=BEXAROTENE
Set type: drug
Association: protein-drug associations by data aggregation and curation
Measurement: association by data aggregation

Genes (9):
RXRG, RXRB, RXRA, NR1H3, MAPK8, BLM, KAT2A, PPARG, USP1
